# GO0032727 positive regulation of interferon alpha production

Organism: Rattus norvegicus
Source: miEAA, miRWalk GO mature

microRNAs (1):
rno-miR-1-3p
